Transcription factor: ZZZ3 (zinc finger ZZ-type containing 3)
Species: Homo sapiens
Database: ChEA3 tissue library, skin
Content: genes co-expressed with the factor in samples of this tissue

Co-expressed genes (300):
SEPTIN2P1 RP11-666A8.11 PCDH8P1 ZNF337 HIPK4 RPL37P4 RHOQP3 RP11-263C16.2 CDK8 MTCO1P3 RPL35AP35 RHOQP2 TATDN1 NUB1 CTC-498M16.3 HMGB1P41 RPS26P43 RP4-796I17.5 H3P36 MTND2P24 RP5-1189B24.1 RP9 BYSL RP11-490D19.8 MINDY2
RP11-444J21.2 DTD2 RP13-279N23.2 FIZ1 AC005336.5 PDCD6 RP11-497K15.1 SNRNP48 OSER1 CDKN2D DYNLL1P7 PTMAP1 RP11-718B12.5 RP11-702C7.2 RP11-255B23.1 OTUD4P1 POLRMTP1 RPL29P7 NAPG RPL32P31 MTCYBP16 MTCO2P2 PSMC1P5 GOLGA6L1 VDAC3P1
RP3-406A7.3 RP5-1099C19.2 MTCYBP7 HMGB1P27 ATP11C TTF2 SLFN12 EEF1A1P20 RP11-4M23.4 CTD-2666L21.3 EPOR RPL12P17 LSM6P2 RP11-459A10.1 MTCO1P18 RP11-563H6.1 RP1-206D15.5 RP11-410L14.1 RP11-334A14.2 RPL18AP15 NDUFB4P11 MTCO1P14 CTD-3066C23.1 AC012493.1 FIP1L1
MPRIPP1 PLA2G15 COG2 RP11-193E15.4 COA8 RP11-120J4.1 RP11-420A21.1 ANKS1B RPL23P11 ITGAE TMF1 RP11-809N8.5 RP11-81B10.2 RP11-200A13.2 DNAH14 RPL5P11 RPL7AP73 MTND5P12 MTCO3P27 SRBD1 GDPD4 CCDC13 RP11-218F4.2 EIF2A TRIM23
KDM8 RP3-403A15.1 EFCAB13 MT1B RPL7P48 C12orf71 PMM2 AC016142.1 AC104981.1 AL133335.1 RP11-65E22.2 RP11-267J23.4 NDN RP11-356M20.2 BEX1 AC006335.11 RP11-359M6.2 ADD3 AC000089.3 HMGB1P11 RPL7AP8 PIN4 ARGFXP1 RPL5P32 ASIC1
OCIAD1 RP11-624L12.1 EIF1AX TTC5 FAM221B MT1L ENDOV ARL8B ZCCHC3 C3orf49 AC013262.1 USP9YP4 RP11-846F4.6 KIAA2012 ZWINT PRKD1 ANKRD40 MPHOSPH8 PIKFYVE MAPK12 RP11-55K22.2 BRIX1 RP11-497H16.7 RP11-190C22.1 KLHDC2
RP11-534L20.4 VPS29 TSPAN19 BDP1 RP11-7F17.1 MTRNR2L5 URB2 ODAD3 FMC1 ZNF594 DKC1 FBXO5 CHD9 RP11-578F21.1 RP11-829H16.2 RP5-1174J21.1 TUSC3 KPNA4 RP11-157G21.2 RNASEH2A MROH7-TTC4 ZNF551 MTND4P35 KLKP1 AC087650.1
RP11-492D6.3 ZXDB RP11-181C21.4 SNRPGP2 ZNF684 MT1A ALDOAP2 APOBEC3D MIS18BP1 MICU2 RP11-390M11.1 NEUROD2 PCBD2 MTCO1P24 ERN2 ZNF827 RPS20P14 AC000041.8 PRPF40A LRRC10 OXCT1 APIP DOCK10 CNOT2 PTMAP8
PRDM9 KPNA1 SCOCP1 HMGB1P1 RPL12P44 RIF1 GCFC2 AC108059.2 LEAP2 AC055733.1 MTATP8P1 VEPH1 SNRPEP7 CH507-9B2.5 HMGN2P23 HMGB1P46 AC073657.1 SYDE2 NBPF9 SUGT1 RP11-352E6.2 MCM3AP CDC73 VSX1 RAD21
MTCO1P53 LETM2 CTC-287O8.1 NLK RP11-673C5.1 RP11-83J16.3 NRBF2P4 DMBX1 RPL10P5 TMEM236 GNL2P1 RPL12P13 DNAH2 EML6 MBNL1 AC129778.2 AC090286.2 EFCAB14P1 UTP23 SHCBP1L AC013399.3 SCARB2 RP11-536P16.2 MPPE1 AC069542.1
COX20P2 RPS7P14 DLK2 ATRIP RPSAP76 SEPTIN10P1 SETP3 RPS15AP38 MT1P3 RP11-23J9.6 EEF1GP5 RP11-377K22.2 HERC2P7 RP11-34P1.2 MTND4LP30 RNF169 RANBP9 LCN15 DERL2 MTCO1P22 RP11-124L9.1 NPM1P35 SECISBP2L PTGES3P3 HDAC11
SS18 KRT18P24 RP3-347M6.2 MPHOSPH9 ECEL1P2 RSPH10B2 PBRM1 POM121L7P IGHVII-23-1 LSM3 AC109829.2 PIN4P1 BOLA1 MYBBP1A MYL12AP1 AL354828.2 USP34 AL137860.1 RPSAP26 RABEP1 EEF1B2P1 NDST4 JAGN1 DDX20 MTND5P14
